Cryptococcus deneoformans: curated Gene Ontology annotations
Source: UniProt-GOA
Evidence codes: IMP mutant phenotype; IPI physical interaction

regulation of protein import into nucleus (biological process, GO:0042306)
- PKA1 (cAMP-dependent protein kinase): involved in, IMP PMID:20174553

protein binding (molecular function, GO:0005515)
- BWC2 (White collar 2): enables, IPI with UniProtKB:Q5EGQ2 PMID:15760278
- BWC1 (PAS domain-containing protein): enables, IPI with UniProtKB:Q5EGQ1 PMID:15760278
